# Human Exc L2-3 LINC00507 DSG3

Organism: Homo sapiens
Source: Enrichr library Allen Brain Atlas 10x scRNA 2021
Set type: marker genes of a cell type
Resource: https://portal.brain-map.org/

Up-regulated or higher (184):
INTS8, PXYLP1, AATF, ZCCHC14, ITGAV, NPHP1, CCDC181, FEZ2, RPL31, CCNL2, BCR, ANKRD42, LOC105375755, PICK1, LINC01551, EIF4E, LOC101927056, SACM1L, HMCES, FASTKD2, KBTBD11, EDC4, FOXG1, ARPC2, PRCP,
NBN, SLK, PLXNA1, PDCD10, NUP54, PDE12, PLEKHA2, NUP93, ADAM9, TNRC18, RLIG1, UBE2E1, WDR20, PURA, LZTS3, EGR1, BDNF, DPY19L2P4, PEX5, PTPRN, IRS2, MAPK6, VGF, PNMA3, SPAG1,
NUP98, ZBTB43, TPMT, BLOC1S6, DNAJB4, MAD1L1, CA5BP1, RAPGEFL1, ATG4B, HHAT, DPY19L2P2, CFAP69, TUT7, UBE2G1, GARS1, IDE, LINC02693, LACTB, ENPEP, MOXD1, RPS6KA5, PNCK, FOSL2, ITPRID2, RSAD1,
RHOT2, VXN, LOC100507420, ABCC8, PITPNM2, CCSAP, NPHP4, MGC72080, GRB2, TMEM184B, RBBP7, CTNNA1, LEPROTL1, NBPF11, LOC339874, GFRA2, EGR3, GREM2, ASPNAT, CFAP54, ARF1, LOC286114, ACTN4, HYDIN, TTC8,
FGF9, DNMT3A, ZFTRAF1, TYW1B, SLC7A1, ANKRD46, NAF1, BZW2, LOC105369172, NEURL1, EPHX4, MAPRE3, PCID2, ZDHHC2, LOC101927434, PRR14L, CHD1L, P2RY14, AGAP3, PLEC, LOC105378114, MRPL33, LOC284581, LOC105378837, USP37,
DUSP14, AMD1, CNOT7, SLC12A6, DCP1A, LOC100130987, LINC01106, ARL13B, ZNF800, BCL2L13, CRY2, CREM, GIPC2, MFAP3L, CIAO1, DIAPH1, CALU, ACVR1C, YTHDF3, CAB39L, RNF139-DT, SSR1, C11orf87, FBXO28, IPO8,
CNTNAP1, LOC105379273, MALT1, TNFRSF21, RRP8, PER1, SHFL, CKMT1B, SRP54-AS1, MYO9B, MYOM2, DDX3X, CTTNBP2NL, DNAH9, PCSK7, SMARCA5, LOC105375044, PDPK1, IPO5, SEMA4F, ERCC1, ERRFI1, IAH1, PER2, SLC25A37,
CDK5RAP2, DIDO1, EFNB2, PPIP5K1, CCDC102B, SNX1, ELOVL7, SYT12, ABHD12

Down-regulated or lower (13):
CDH8, PTPRM, XKR4, STARD13, KCNB2, OSBPL10, CELF4, NCALD, NSG2, ZNF608, FOXN3, FCHSD2, SAMD4A
